# Highly expressed in Hepatocyte derived

Organism: Mus musculus
Source: miEAA, Cellular miRNAome Highly expressed mature

microRNAs (12):
mmu-let-7c-5p, mmu-let-7f-5p, mmu-let-7g-5p, mmu-miR-122-5p, mmu-miR-127-3p, mmu-miR-148a-3p, mmu-miR-192-5p, mmu-miR-194-5p, mmu-miR-21a-5p, mmu-miR-26a-5p, mmu-miR-27a-3p, mmu-miR-30d-5p
